Disease: Warburg micro syndrome
Species: Homo sapiens
Database: GenCC gene-disease validity submissions
Identifier: MONDO:0016649

Genes (4):
- RAB3GAP2 (RAB3 GTPase activating non-catalytic protein subunit 2): definitive (autosomal recessive, ClinGen) PMID:16532399 PMID:20967465; supportive (autosomal recessive, Orphanet) PMID:23420520
- RAB18 (RAB18, member RAS oncogene family): moderate (autosomal recessive, ClinGen) PMID:21473985 PMID:23420520; supportive (autosomal recessive, Orphanet) PMID:23420520
- TBC1D20 (TBC1 domain family member 20): supportive (autosomal recessive, Orphanet) PMID:24239381
- RAB3GAP1 (RAB3 GTPase activating protein catalytic subunit 1): definitive (autosomal recessive, ClinGen) PMID:15696165 PMID:20512159; supportive (autosomal recessive, Orphanet) PMID:23420520; strong (autosomal recessive, PanelApp Australia) PMID:15696165 PMID:20512159
